protein dephosphorylation
Gallus gallus, Gene Ontology annotations

The process of removing one or more phosphoric residues from a protein.

Identifier: GO:0006470
Synonyms: protein amino acid dephosphorylation
Parent terms: is a dephosphorylation; is a protein modification process
Child terms with annotated genes: peptidyl-tyrosine dephosphorylation (2)
Aspect: biological process
Evidence codes: ISS sequence or structural similarity

Genes annotated directly (2):
- STK11 (serine/threonine kinase 11): involved in, ISS PMID:15731909
- DUSP29 (dual specificity phosphatase 29): involved in, ISS

Further genes annotated to more specific terms (2):
PTPRS PTPN1
